# GO0021915 neural tube development

Organism: Rattus norvegicus
Source: miEAA, miRWalk GO mature

microRNAs (3):
- rno-miR-1-3p
- rno-miR-206-3p
- rno-miR-34a-5p
